Compound: triptolide
Species: Homo sapiens
Database: DSigDB
Evidence: PubChem bioassay activity

Targets (7):
- S1PR3 (sphingosine-1-phosphate receptor 3)
- STK33 (serine/threonine kinase 33)
- NOD1 (nucleotide binding oligomerization domain containing 1)
- KLF5 (KLF transcription factor 5)
- S1PR4 (sphingosine-1-phosphate receptor 4)
- JAK2 (Janus kinase 2)
- TDP1 (tyrosyl-DNA phosphodiesterase 1): Potency 0.1214 uM; Potency 0.1528 uM
